Organism: Homo sapiens
Source: Gene Ontology annotations
Aspect: biological process
Evidence codes: IBA biological aspect of ancestor; IEA electronic annotation; ISS sequence or structural similarity

Genes annotated directly (2):
- OCSTAMP (osteoclast stimulatory transmembrane protein): involved in, ISS; IEA
- TNFRSF11A (TNF receptor superfamily member 11a): involved in, IBA

Further genes annotated to more specific terms (4):
- CD81 (CD81 molecule)
- DCSTAMP (dendrocyte expressed seven transmembrane protein)
- SH3PXD2A (SH3 and PX domains 2A)
- TCTA (T cell leukemia translocation altered)

GO term: multinuclear osteoclast differentiation
The process in which a relatively unspecialized monocyte acquires the specialized features of a multinuclear osteoclast. An osteoclast is a specialized phagocytic cell associated with the absorption and removal of the mineralized matrix of bone tissue.
Identifier: GO:0072674
Parent terms: is a osteoclast differentiation
Child terms with annotated genes: osteoclast fusion (4)
